HLA-DRB5
Homo sapiens, Harmonizome dataset Pathway Commons Protein-Protein Interactions

major histocompatibility complex, class II, DR beta 5. HLA-DRB5 belongs to the HLA class II beta chain paralogues. This class II molecule is a heterodimer consisting of an alpha (DRA) and a beta (DRB) chain, both anchored in the membrane. It plays a central role in the immune system by presenting peptides derived from extracellular proteins. Class II molecules are expressed in antigen presenting cells (APC: B lymphocytes, dendritic cells, macrophages). The beta chain is approximately 26-28 kDa and its gene contains 6 exons. Exon one encodes the leader peptide, exons 2 and 3 encode the two extracellular domains, exon 4 encodes the transmembrane domain and exon 5 encodes the cytoplasmic tail. Within the DR molecule the beta chain contains all the polymorphisms specifying the peptide binding specificities. Typing for these polymorphisms is routinely done for bone marrow and kidney transplantation. DRB1 is expressed at a level five times higher than its paralogues DRB3, DRB4 and DRB5. The presence of DRB5 is linked with allelic variants of DRB1, otherwise it is omitted. There are 4 related pseudogenes: DRB2, DRB6, DRB7, DRB8 and DRB9. [provided by RefSeq, Jul 2008] (NCBI Entrez Gene Database, 3127)

Link: http://www.ncbi.nlm.nih.gov/gene/3127
Set type: interacting protein
Association: protein-protein associations from low-throughput or high-throughput protein-protein interaction data
Measurement: association by data aggregation

Genes (81):
ACTR1A ACTR1B ANXA11 ATP1B1 CD247 CD274 CD3D CD3E CD3G CENPE CSK CTSA CTSB CTSC CTSD CTSE CTSF CTSH CTSK CTSO CTSS DNM1 DNM2 DNM3 DYNC1H1
DYNC1I1 DYNC1I2 DYNC1LI2 DYNC2H1 DYNC2LI1 DYNLL1 DYNLL2 GRAP2 HLA-DRA HSP90AA1 HSP90AB1 HSPA8 KIF11 KIF15 KIF18A KIF20A KIF22 KIF23 KIF26A KIF2A KIF2B KIF2C KIF3A KIF3B KIF3C
KIF4A KIF4B KIF5A KIF5B KIFAP3 KLC1 KLC2 KLC3 KLC4 LAT LCK LCP2 LGMN MS4A1 OSBPL1A PAG1 PDCD1 PDCD1LG2 PKM PLCG1 PRKCQ PTPN11 PTPN6 PTPRC RAB7A
RACGAP1 RILP SPTBN2 UBC YWHAE ZAP70
